Organism: Mus musculus
Source: Gene Ontology annotations
Aspect: biological process
Evidence codes: IEA electronic annotation; ISO sequence orthology

Genes annotated directly (1):
- Tert (telomerase reverse transcriptase): involved in, ISO; IEA

GO term: positive regulation of transdifferentiation
Any process that activates or increases the frequency, rate or extent of transdifferentiation.
Identifier: GO:1903620
Synonyms: up regulation of transdifferentiation; up-regulation of transdifferentiation; upregulation of transdifferentiation
Parent terms: is a positive regulation of cell differentiation; is a regulation of transdifferentiation
Regulates: positively regulates transdifferentiation
